# cellular response to vitamin K

Organism: Xenopus laevis
Source: Gene Ontology annotations
Aspect: biological process
Evidence codes: IEA electronic annotation

Any process that results in a change in state or activity of a cell (in terms of movement, secretion, enzyme production, gene expression, etc.) as a result of a vitamin K stimulus.

Genes annotated directly (2):
- postn.L (periostin, osteoblast specific factor L homeolog): acts upstream of or within, IEA
- postn.S (periostin, osteoblast specific factor S homeolog): acts upstream of or within, IEA

Identifier: GO:0071307
Parent terms: is a response to vitamin K; is a cellular response to vitamin; is a cellular response to ketone
